Organism: Mus musculus
Source: TISSUES (Jensen lab), knowledge channel; confidence from 1 to 5
Aspect: BrendaTissueOBO

Genes annotated directly: confidence 4, UniProtKB-RC (4):
Pacsin3, Rab34, Stom, Tbc1d31

Term: neuron
A grayish or reddish granular cell with specialized processes that is the fundamental functional unit of nervous tissue.
Identifier: BTO:0000938
Parent terms: part of nerve; part of nervous system
